Gene list: K Homology domain, type 1
Species: Homo sapiens
Database: Harmonizome dataset InterPro Predicted Protein Domain Annotations
Link: https://www.ebi.ac.uk/interpro/entry/IPR004088
Set type: protein domain
Association: protein-protein domain associations by sequence similarity to domain signatures
Measurement: association by computational motif search

Genes (43):
- MEX3C (mex-3 RNA binding family member C)
- KHDRBS2 (KH RNA binding domain containing, signal transduction associated 2)
- IGF2BP2 (insulin like growth factor 2 mRNA binding protein 2)
- FXR2 (FMR1 autosomal homolog 2)
- MEX3B (mex-3 RNA binding family member B)
- DPPA5 (developmental pluripotency associated 5)
- KHDC3L (KH domain containing 3 like, subcortical maternal complex member)
- KHSRP (KH-type splicing regulatory protein)
- FMR1 (fragile X messenger ribonucleoprotein 1)
- PCBP2 (poly(rC) binding protein 2)
- HDLBP (high density lipoprotein binding protein)
- EXOSC2 (exosome component 2)
- KHDC4 (KH domain containing 4, pre-mRNA splicing factor)
- KRR1 (KRR1 small subunit processome component)
- BICC1 (BicC family RNA binding protein 1)
- IGF2BP1 (insulin like growth factor 2 mRNA binding protein 1)
- PCBP1 (poly(rC) binding protein 1)
- SF1 (splicing factor 1)
- ANKHD1-EIF4EBP3 (ANKHD1-EIF4EBP3 readthrough)
- PCBP4 (poly(rC) binding protein 4)
- PNO1 (partner of NOB1 homolog)
- QKI (QKI, KH domain containing RNA binding)
- NOVA2 (NOVA alternative splicing regulator 2)
- ANKRD17 (ankyrin repeat domain 17)
- IGF2BP3 (insulin like growth factor 2 mRNA binding protein 3)
- TDRKH (tudor and KH domain containing)
- KHDRBS1 (KH RNA binding domain containing, signal transduction associated 1)
- DDX43 (DEAD-box helicase 43)
- ASCC1 (activating signal cointegrator 1 complex subunit 1)
- AKAP1 (A-kinase anchoring protein 1)
- DDX53 (DEAD-box helicase 53)
- MEX3A (mex-3 RNA binding family member A)
- FUBP3 (far upstream element binding protein 3)
- KHDRBS3 (KH RNA binding domain containing, signal transduction associated 3)
- FUBP1 (far upstream element binding protein 1)
- EXOSC3 (exosome component 3)
- PCBP3 (poly(rC) binding protein 3)
- FXR1 (FMR1 autosomal homolog 1)
- NOVA1 (NOVA alternative splicing regulator 1)
- HNRNPK (heterogeneous nuclear ribonucleoprotein K)
- KHNYN (KH and NYN domain containing)
- MEX3D (mex-3 RNA binding family member D)
- PNPT1 (polyribonucleotide nucleotidyltransferase 1)
